Bronchiolitis obliterans
Homo sapiens, Human Phenotype Ontology gene annotations

Inflammation and fibrosis of the bronchioles leading to partial or complete obstruction of these airways.

Identifier: HP:0011946
Synonyms: Constrictive bronchiolitis; Obliterative bronchiolitis
Parent terms: is a Abnormal pulmonary interstitial morphology

Genes with this phenotype in their diseases (2):
- NSMCE3 (NSE3 component of SMC5/6 complex): lung disease, immunodeficiency, and chromosome breakage syndrome; (OMIM:617241, 1/1)
- BTK (Bruton tyrosine kinase): Bruton-type agammaglobulinemia (OMIM:300755, 2/2)
